Inflammatory cells, Heart
Mus musculus, singleCellBase

Subtypes: Inflammation-associated cell
Papers: Single-Cell RNA Sequencing to Dissect the Immunological Network of Autoimmune Myocarditis
Tissue: Heart

Markers, PMID 32431172 (1):
- Hif1a (hypoxia inducible factor 1, alpha subunit)
